Organism: Homo sapiens
Source: Harmonizome dataset DISEASES Text-mining Gene-Disease Association Evidence Scores
Set type: disease
Association: gene-disease associations from automated text-mining of biomedical literature
Measurement: association by text-mining

Genes (10):
OR4F29, PYGB, PYGL, PYGM, NRAS, KRAS, KRT20, THBD, HRAS, KRT7

Set: transverse colon cancer
